High grade serous carcinoma
Homo sapiens, Enrichr library DisGeNET

Set type: genes associated with a disease
Resource: https://www.disgenet.org

Genes (29):
ELAVL1, TOP2A, HNF1B, PARP1, FHIT, CD274, PTK6, BRCA2, RHOA, ELAPOR1, STK11, MIRLET7B, BRAF, PPP2R1A, PDCD1, PAX2, ADRM1, HMGA2, RSF1, CDKN2A, STMN1, BRCA1, NACC1, PGR, KRAS,
ESR1, EDNRA, PDLIM2, TP53
